Organism: Sus scrofa
Source: singleCellBase
Tissue: Blood

Markers, PMID 30564855 (12):
CYP1B1 CCR2 SLA-DRB1 CLEC7A LGMN SLA-DRA FCN1 CD163 CLEC4E TREM1 SIRPA CD14

Cell type: Monocytes, Blood
Papers: The genomic organization and expression pattern of the low-affinity Fc gamma receptors (FcgammaR) in the G_ttingen minipig
